Organism: Homo sapiens
Source: Human Phenotype Ontology gene annotations

Genes with this phenotype in their diseases (2):
- LRRC7 (leucine rich repeat containing 7): autosomal dominant intellectual developmental disorder 77 (OMIM:621415, 1/1)
- SLC6A17 (solute carrier family 6 member 17): intellectual developmental disorder, autosomal recessive 48 (OMIM:616269, 2/5)

Phenotype: Reduced impulse control
Reduced ability to control, or a failure to resist a temptation, urge, or impulse.
Identifier: HP:5200045
Synonyms: Impaired self-restraint
Parent terms: is a Atypical behavior
